Compound: mefenamic acid
Species: Homo sapiens
Database: DSigDB
Evidence: PubChem bioassay activity

Targets (5):
- PPARG (peroxisome proliferator activated receptor gamma): Potency 43.6412 uM
- CYP1A2 (cytochrome P450 family 1 subfamily A member 2)
- NFE2L2 (NFE2 like bZIP transcription factor 2): Potency 61.1306 uM
- CYP2C9 (cytochrome P450 family 2 subfamily C member 9): Potency 7.9433 uM
- HIF1A (hypoxia inducible factor 1 subunit alpha): Potency 10.0 uM
